# regulation of phosphatidylcholine catabolic process (GO:0010899)

Organism: Rattus norvegicus
Source: miEAA, GO Annotations indirect mature

microRNAs (3):
- rno-miR-455-5p
- rno-miR-125a-5p
- rno-miR-125a-3p
